MDAMB436 (part 1 of 2)
Homo sapiens, Harmonizome dataset CCLE Cell Line Gene CNV Profiles

Set type: cell line
Association: gene-cell line associations by copy number variation of gene across cell lines
Measurement: copy number variation by microarray

High copy number (1753):
MAML2, EPS15L1, KLF2, FAM120A, FAM120AOS, WNK2, AP1M1, FAM120A2P, ZZEF1, FAM32A, SOAT1, SP110, WRAP53, SAT2, ICE2, EFNB3, DNAH2, ATP1B2, SHBG, TP53, MIR3653, SNORD125, AP1B1, GAS2L1, RASL10A,
EWSR1, USP3-AS1, FBXL22, TYRO3, ITPKA, LTK, RTF1, FCN3, SYTL1, CD164L2, MAP3K6, LOC644961, TMEM222, WDTC1, GPR3, HERC1, USP3, DAPK2, SGIP1, ASCC1, GTF3C4, TTF1, DDX31, BARHL1, CFAP77,
LRP8, AK8, LACTB, RPS27L, APH1B, RAB8B, CA12, OAZ2, PCLAF, TRIP4, ZNF609, TRUB1, FHIP2A, COL10A1, TPI1P3, FRK, TPM1, AXDND1, IGDCC4, CSNK1G1, CCDC32, RPAP1, CIAO2A, LOC100287632, DRD5,
MIR548I2, SDHC, CFAP126, MPZ, RAB8A, CIB3, HSH2D, FLJ38576, FAT1, MANSC1, LOH12CR2, LRP6, BCL2L14, FOXO3, PHACTR2, LINC01193, SYTL2, ETV6, NF1P2, ANXA2, INTS14, SLC24A1, DENND4A, SMIM7, CHERP,
SETX, NTNG2, CALR3, C19orf44, DUSP16, SLC35E1, MIR1915, MIR1915HG, SKIDA1, AGTPBP1, SLIT2, HACD3, SNORD10, SNORA67, SNORA48, EIF4A1, SENP3-EIF4A1, SENP3, TNFSF13, MPDU1, CD68, SOX15, UCA1, PDE4B, ABLIM1,
NT5DC1, SULT1C5P, SULT1C2, SULT1C4, PLSCR3, SLC2A4, TNFSF12, SLC35G6, TNFSF12-TNFSF13, POLR2A, NLGN2, CHRNB1, ZBTB4, TNK1, SPEM2, SPEM1, GPS2, EIF5A, TMEM256-PLSCR3, NEURL4, ACAP1, TMEM102, FGF11, TMEM256, YBX2,
SLC25A35, RANGRF, LINC00324, PFAS, CTC1, AURKB, NTRK2, VAMP2, HES7, ALOX12B, MIR4314, PER1, TMEM107, CNTROB, BORCS6, MIR4521, ALOX15B, TEKT1, GUCY2D, ALOXE3, TRAPPC1, SESN1, CEP57L1, ARMC2, LINC00222,
BANCR, ACADVL, MIR324, ELP5, PHF23, DVL2, CTDNEP1, GABARAP, CLDN7, ALOX12P2, MTNR1A, F11-AS1, KLKB1, CYP4V2, F11, C9orf153, TUT7, ISCA1, BORCS5, CFAP52, DHRS7C, KCNAB3, SCARNA21, CHD3, LOC284023,
TMEM88, KDM6B, NAA38, CYB5D1, SLC2A9, AFG1L, PCP4L1, USP34, SNORA70B, LINC00661, OR10H4, MIR1262, DIRAS3, FMN1, WLS, LINC00905, TPM4, SUGP2, OR5K4, OR5K1, OR5K3, CLDND1, GPR15, OR5K2, ST3GAL6-AS1,
CPOX, MIR4311, MEGF11, ENTREP1, TMEM45A, GCC2, ABI3BP, DPP8, FXR2, CYP4F11, MIR2681, MIR4705, CYP4F2, ITGBL1, METTL21C, TPP2, FRG1, FLYWCH2, KREMEN2, FLYWCH1, ARHGEF15, SPDYE4, CCDC42, PAQR4, PKMYT1,
GREP1, ARGLU1-DT, EFNB2, ARGLU1, RNF222, RPL26, LOC100128288, KRABD2, MLLT10, MYH10, LINC00460, DLG4, SLC16A11, CLEC10A, ASGR1, CCNB2, MYO1E, ASGR2, IVNS1ABP, GS1-279B7.1, RNF2, HMCN1, NIBAN1, MIR3117, GOLM1,
SLX4, DNASE1, USP43, RCVRN, MIR561, GLP2R, RPL29P2, SYTL5, ST3GAL6, NAA35, LOC389765, GADD45A, GNG12, GNG12-AS1, LINC01122, MYH7, NALCN-AS1, PRSS48, FHIP1A, DAOA, DAOA-AS1, S1PR3, FAM149A, NLRC3, IFT38,
SOX7, LINC00343, NTN1, CKS2, MIR3153, SECISBP2, SHC3, SEMA4D, GADD45G, UNQ6494, CTSL, LOC494127, GAS1, LINC02872, LOC100506834, LOC440173, CTSL3P, MFSD6L, PIK3R6, FGF14-AS2, FGF14-IT1, BIVM-ERCC5, ERCC5, METTL21EP, BIVM,
LRTM3, TEX30, POGLUT2, FRG2, HSF2, GATB, CSGALNACT2, SLC10A2, NDEL1, BACC1, BCL6B, MIR497, RNASEK, MIR195, SLC16A13, ALOX12, LOC100506713, RNASEK-C17orf49, MIR497HG, DIRAS2, LINC01501, LOC286370, MIR4290, SWT1, TMEM182,
SLC67A2, SLC9A2, EPHA5, EPHA5-AS1, RAD52, TECRL, KIAA0408, MTCL3, IL18RAP, MIR4772, IL18R1, SLC9A4, GUSBP3, SPIN1, LOC286238, NXNL2, MIR4289, YBX3, TAS2R8, TAS2R7, LOC339975, MIR4291, SNORA84, MIR3651, LINC00475,
LOC100128076, IARS1, SPTLC1, DCBLD2, STX8, SPATA31E1, CTSLP8, LOC392364, SYNJ2, SNX9, HSP90AA4P, BARX1, GOLGA6L1, BRD4, EPHX3, CDK20, SPATA31C2, PIK3R5, NEBL, DAPK1, SNORD73A, SH3D19, FANCL, TRMT1L, GOLGA8DP,
NOTCH3, MIR548AS, THEMIS, CCDC92, NUTM2F, REEP3, SERINC1, ZNF169, PTPDC1, TRAF3IP2-AS1, TRAF3IP2, ATP6V0A2, PRKACB, ZFP42, SCO1, TMEM220, MAGOH2P, ADPRM, MAOB, MAOA, NDP, MYH3, MYH4, MYH13, MYH1,
MYH2, MYH8, PTPMT1, KBTBD4, FAM180B, NDUFS3, C1QTNF4, TRIML1, TRIML2, AUH, LOC100129316, NFIL3, C1orf105, PIGC, CENPW, MIR4670, CREBBP, NKAIN2, SCNN1B, C6orf58, ECHDC1, RSPO3, RNF146, USP31, FBXW7,
TRAP1, HDDC2, RNF217-AS1, MAP3K1, GAS7, MIR3910-1, MIR3910-2, CSGALNACT1, ELOVL4, TTK, NOL8, OMD, AACS, MIR3912, RNF38, IPPK, ANKRD19P, BICD2, LOC100128361, NPM1, RPS3A, GABRP, LINC01366, MIR378E, C5orf58,
FOXI1, STYK1, SPMIP3, LCP2, AP5Z1, MIR4656, WNK1, FOXK1, ADAMTS9, NUP160, GULP1, TRIM52, MIRLET7F1, MIRLET7A1, MIRLET7D, LINC02603, MIR4638, TRIM41, SNORD96A, SNORD95, NEUROG1, CXCL14, RACK1, SMOC2, DCANP1,
TIFAB, ROR2, MACROH2A2, CLVS2, FABP7, SMPDL3A, DNAH10, LOC100132077, KCTD11, TMEM95, VSIR, CHST3, PSAP, C10orf105, DNASE2, GPR34, LOC100132831, GPR82, NYX, PPP1R2C, PIRT, TMEM238L, NDUFA8, CDH23, ATG5,
PRDM1, LMOD3, ARL6IP5, SCNN1G, TRMT11, LOC643623, HEY2, TPD52L1, KCNMB1, LAMA2, PTPRK, FGD3, ZNF484, RNF217, OGN, VLDLR-AS1, VLDLR, NTRK3-AS1, NAGK, EFCAB9, UBTD2, SH3PXD2B, ADAMTS9-AS2, ZDHHC4, FGF18,
INTS15, ZNF853, ZNF12, CARD19, NINJ1, SUSD3, PYCR3, TIGD5, GSDMD, TLX3, ZNF18, TRDN, ZC3H3, MAFA, GRID2IP, FAM220A, BTNL9, RAC1, KDELR2, RHPN1, RHPN1-AS1, CYTH3, DAGLB, HINT3, NAPRT,
MROH6, HACL2, SYDE1, OR1I1, PMS2CL, EEF1D, DDX55, PKIB, RTBDN, ZNF664, MAST1, PHF2, GADD45GIP1, RAD23A, KLF1, SYCE2, GCDH, FARSA, CALR, DAND5, USP9X, DDX3X, CASK, SLC71A2, JMJD1C,
NALCN, ASPN, AP3M1, SUCLG2, RANBP17, WASF2, OR4K13, TMEM132B, NTRK3, LINC01621, TECTB, RFLNA, RPL26L1, LOC100268168, ERGIC1, BNIP1, SNORA74B, NKX2-5, ATP6V0E1, CREBRF, STC2, LOC285593, KIRREL1, GFUS, SCARB1,
ZSCAN5B, GALP, ZNF444, DNAH9, XPO1, IER2, STX10, NACC1, LYL1, TRMT1, ZNF623, AIMP2, EIF2AK1, USP42, DHX37, RADIL, PAPOLB, CARD11, RNF216P1, MMD2, RBAKDN, RBAK, RBAK-RBAKDN, RILPL2, SHISA6,
KMT5A, GET3, TRIR, TNPO2, DHPS, MAN2B1, WDR83, WDR83OS, FBXW9, NRBP2, PUF60, SNORD41, MIR937, OCM, SCRIB, SNRNP35, SLC29A4, RILPL1, MIR3908, TMED2, OR2V2, TRIM7, SKP1P2, MIR4664, SACK1H,
IQANK1, TULP4, ZNF503-AS2, ZNF503, ZNF503-AS1, IL10RB, RET, CLDN18, EFHC2, RNF216-IT1, TNRC18, SLC22A23, RAF1, FGF14, ECM2, OR4K17, RNF216, FILIP1, KCNIP1, AMZ1, BRAT1, TTYH3, MIR4648, LFNG, DUSP1,
NEURL1B, MIR5188, UBC, BOD1, OR2V1, ZNF696, ZFP41, GLI4, CCDC166, LINC02878, MAPK15, ZNF787, TOP1MT, BRI3BP, MIR744, KCNG4, MAP2K4, TAF1C, ADAD2, LRBA, BCKDHB, ZNF815P, MED26, ACTB, FSCN1,
MIR589, FBXL18, HOOK2, BEST2, WIPI2, EPPK1, JUNB, RNASEH2A, PRDX2, COXFA4, MIR661, HSD17B12, PMS2, EIF2B1, SETMAR, OR4K14, BCOR, MPC1L, MED14, ATP6AP2, CXorf38, MIR3714, LOC339862, DAZL, SENP6,
MCEE, OR4K15, CACNA1A, MIR186, ZRANB2, FLJ16171, ZRANB2-AS1, ZNF34, ZNF251, PPP1R16A, LRRC24, LRRC14, C8orf82, ARHGAP39, RECQL4, SLC33A2, PLCL2, GPT, ABHD18, DNM3, LRRIQ3, OR4L1, PELO, LINC00670, RORA,
SCX, HSF1, BOP1, DGAT1, CATSPERQ, SCRT1, TFG, ZNF664-RFLNA, MIR4634, MSX2, MOCS2, LOC257396, ZNF707, ELAC2, ADGRG7, MYOCD, FBXW11, ARHGAP44, TBC1D5, NSG2, C5orf47, EXOSC4, CPEB4, MIR4790, SHARPIN,
MAF1, CYC1, WDR97, GRINA, GPAA1, PARP10, SPATC1, OPLAH, ADGRV1, NFIX, ADGRL3, ZSCAN5A, ARL8B, EDEM1, SLC52A2, FBXL6, GNA12, SLC39A4, PLEC, VPS28, CPSF1, MIR939, MIR1234, ADCK5, SCIN,
TMEM106B, ARL4A, PHF14, SUMF1, DRD1, SFXN1, TONSL, DPH3, OXNAD1, HRH2, ZNF517, RPL8, MIOS, COMMD5, C8orf33, RPA3, ZNF7, GMCL2, ZNF250, HNRNPAB, PHYKPL, OR11G2, OR4N5, UMAD1, SNORD126,
TTC5, CCNB1IP1, CPLX2, EGOT, ARNT, FOXH1, ZNF16, KIFC2, ICA1, IQCE, ITGA1, MEOX2, TMEM26, LOC100131257, PER3P1, MROH1, BHLHE40-AS1, HGH1, BHLHE40, ITGA2, OR11H4, OR11H6, MIR3692, PIGK, NT5DC2,
UQCC5, GLCCI1, CLK4, ZNF354A, LY6E, LY6S-AS1, TMEM181, RFTN1, C1GALT1, COLQ, MIR4270, METTL6, EAF1, HACL1, SH3BP5-AS1, COL6A4P1, NR2C2, CAPN7, RBSN, FGD5-AS1, MRPS25, SH3BP5, TMED10P1, ZNF252P-AS1, HDAC11,
NUP210, ZNF252P, BHMT, BHMT2, MIR5003, FGD5, ZNF454, AACSP1, ZFP2, GRM6, ZNF879, ZNF354C, KLHDC8A, SMARCA2, ADK, ITPR1, PPAT, AASDH, PAICS, ARL9, SRP72, ZFTRAF1, SLC6A6, CCDC174, CABCOCO1,
XPC, CHCHD4, TMEM43, LSM3, NUP42, KCTD16, PTGER3, NCOR2, ARL10, KIAA1191, CLTB, HIGD2A, NOP16, THSD7A, GTF2H3, CLK2P1, FAM221A, CCDC126, RPS2P32, TRA2A, GPNMB, MALSU1, INSYN2B, IGF2BP3, ARSB,
LOC442497, FOXL3-OT1, LOC202181, JRK, LYPD2, SLURP1, THEM6, ARC, ADGRB1, MIR563, ANKRD28, GML, CYP11B1, PSCA, LOC100288181, LY6K, FAM20C, CYP11B2, LY6E-DT, NXPH1, LINC01060, CCZ1, TMEM40, BTD, CDKN1B,
FAM135B, NHP2, RMND5B, LOC100506178, IL6, TOMM7, PTP4A3, PROP1, COL28A1, DMGDH, MROH5, SNORD93, EXOC1, CEP135, HYCC1, FAF2, RNF44, REST, EPHB1, ST6GALNAC3, VWDE, SPMAP2L, SP4, RPL23P8, SP8,
GRIP2, RPL32, SNORA7A, CAND2, ABCB5, IQSEC1, FERD3L, RUFY1, SIMC1, ZNF890P, DGKB, CENPP, TAF7L, CENPI, TIMM8A, DRP2, CSTF2, ST6GALNAC5, GPR20, LINC01300, TMEM196, CDCA7L, ZNF354B, HNRNPH1, LY6H,
TWIST1, ZRANB2-DT, LRRN1, SPINK2, CHRAC1, DENND3, FAM194C, MIR613, GPR19, B4GALT7, N4BP3, LINC00051, MIR4472-1, LOC644145, TSNARE1, MACC1-AS1, IGFBP7, NOA1, POLR2B, DOCK2, CDHR2, MACC1, MAML1, CRACD, SNCB,
MIR4281, EIF4E1B, CANX, FGD5P1, TSPAN17, ARMCX5, TMSB15A, NXF4, GPRASP2, GPRASP1, ARMCX5-GPRASP2, GPRASP3, LOC728554, KLHL7, RAPGEF5, LOC401134, HNRNPH2, GLA, SYTL4, TNMD, SRPX2, NOX1, POLR1F, MIR3146, IGFBP7-AS1,
NDUFS5, AKIRIN1, SLC45A4, AGO2, REREP3, PFN3, F12, GRK6, SLC34A1, PRR7-AS1, PRR7, RGS14, LMAN2, WNT7A, KLHL7-DT, KCNK9, TRAPPC9, COL23A1, ITGB8, OR4N4, PRKN, TRNT1, CRBN, TPRXL, LINC00606,
IL5RA, MAPK9, RASGEF1C, HK3, PDCL2, NMU, TBC1D9B, SQSTM1, LTC4S, MIR1229, MGAT4B, MRNIP, FGFR4, ZNF346, MACF1, LOC643201, MXD3, PRELID1, RAB24, FAM193B, TMED9, PDLIM7, DDX41, DOK3, NSD1,
MIR885, SEC13, GHRLOS, GHRL, LINC00852, GPRIN1, DBN1, LOC100507387, MIR340, HRH1, AK5, RNF130, DNAH11, NXF5, TCEAL2, ZMAT1, BEX5, TCEAL6, LINC00630, RAB40AL, APOLD1, OR4M2, OR4N3P, DDX47, MIR614,
PAMR1, LOC100506314, GPRC5D, HTR7P1, ARMCX6, ARMCX1, RPL36A-HNRNPH2, ARMCX4, BTK, RPL36A, MIR548AN, TSPAN6, SYK, RHBDL2, BRK1, FAM234B, GSG1, CREBL2, UIMC1, STK31, NDUFA9, DYRK4, AKAP3, FBLN2, RAD18,
FAM153CP, SLC6A1-AS1, SLC6A11, ZNF705A, CLEC4A, POU5F1P3, PLEKHG6, TNFRSF1A, LINC00312, IFFO1, GAPDH, MRPL51, SCARNA10, NCAPD2, UNC5A, VAMP1, LHFPL4, DDX12P, LRRC23, LOC643486, FAM153B, RPL13AP20, SSUH2, LINC01252, HEBP1,
SRD5A3-AS1, LAG3, PTMS, CNTN4-AS2, CAV3, CD4, OXTR, SCNN1A, LTBR, ATN1, C12orf57, PTPN6, MIR200C, MIR141, TMEM165, ARMCX3, CLOCK, ARMCX2, ADAMTS2, ENO2, PHB2, SCARNA12, C1RL-AS1, C1RL, RBP5,
C1R, EMG1, LPCAT3, C1S, LINC00847, HEIH, PCDH19, CD9, CD27, TAPBPL, CD27-AS1, ZFP62, MGAT1, FANCD2OS, LOC401052, CIDECP1, FANCD2, TATDN2, COL22A1, EMC3, VGLL4, LINC01559, SCGB3A1, LINC00620, FLT4,
FERRY3, RAD51AP1, KCNA6, GALNT8, FGF6, LOC642846, GFPT2, SLC6A1, PDE12, FOXJ2, C3AR1, NECAP1, OR2Y1, IRAK2, PIANP, NTF3, NANOG, NANOGNB, CLEC4C, ING4, ACRBP, NOP2, LPAR5, CHD4, SCARNA11,
KCNA1, KCNA5, PRB3, SPATA31J1, GNB3, GPR162, P3H3, TPI1, CDCA3, SPSB2, USP5, DSTNP2, RPA4, STEAP1B, SRGAP3, ACSM4, COPS7A, GPRC5A, SRD5A3, THUMPD3-AS1, THUMPD3, SETD5, CLSTN3, PEX5, PZP2P,
LINC00987, PZP, HDAC9, BRPF1, OGG1, CAMK1, TADA3, ARPC4, PRRT3-AS1, CRELD1, PRRT3, ATP2B2, TAMM41, CNOT6, MKRN2, VHL, GIMD1, AIMP1, MKRN2OS, TSEN2, TIMP4, HOPX, SYN2, PPARG, FGF23,
ZNF384, CD163, CD163L1, MTMR14, DPPA3, APOBEC1, GDF3, EMP1, CNTN4, MYL10, TBX15, RPL13P5, PHC1, M6PR, KLRG1, CLEC6A, RIMKLB, MLF2, ATG7, NEUROG2, MIR302D, MIR302A, MIR302B, MIR302C, MIR367,
ZGRF1, LARP7, MIR1243, GSTCD, CIDEC, JAGN1, IL17RE, IL17RC, CPNE9, CHEK2P2, ARPC4-TTLL3, TTLL3, RPUSD3, MOGAT3, VGF, AP1S1, NAT16, SERPINE1, MIR4653, TRIM56, WARS2, A2M-AS1, A2M, LINC00612, CHL1,
ZDHHC14, TBCK, XKRX, DKK2, PRB4, GRM7, GAS6-DT, PCCA-AS1, TMTC4, PPIEL, SNORA55, PABPC4, GAS6, ARSJ, MUC12, INTS12, CLEC4E, CLEC4D, AICDA, MFAP5, A2ML1, PAPSS1, TIFA, AP1AR, ALPK1,
LETR1, LINC00924, CBY3, NPNT, RGMA, PLOD3, FIS1, ZNHIT1, CLDN15, TIGAR, GRIN2B, CXADRP2, LINC02817, ADAM30, DUSP10, SEC24B-AS1, SGMS2, LOC646214, LINC00622, SWINGN, BMP8A, IFT22, MUC17, GGACT, LINC00552,
PITX2, GRK1, TMEM255B, GAS6-AS1, ATP4B, MIR3175, CCZ1B, ZIC5, ZIC2, ENPEP, CHAMP1, PARD3B, TFDP1, ANO2, HAO2, HSD3B2, HSD3B1, PCCA, HNRNPR, LMCD1-AS1, TRMT2B, ARL13A, MIR1973, INSL6, ZNF697,
NBPF7P, REG4, RBFOX2, HMGCS2, UGT8, MIR577, LEF1-AS1, NDST4, CYP2U1, HADH, TAS2R31, ATF7IP, FAM241A, NOTCH2, TAS2R19, LOC574538, TAS2R10, TAS2R9, PRH1, PRR4, LMCD1, SLC6A12, ENPP2, PARP11, XRCC6P5,
ELOVL6, ZNF436-AS1, ZNF436, HSD3BP4, GOLGA6L6, PRH2, TAS2R14, TAS2R13, TAS2R20, TAS2R50, SEC24B, MAL2, MIR3170, VWF, PAXIP1, PAXIP1-DT, UTP23, HTR5A-AS1, AARD, HTR5A, TMEM35A, CDC16, HEYL, NT5C1A, HPCAL4,
UPF3A, CHD2, OSTC, ETNPPL, GRTP1, LAMP1, ANK2, CUL4A, RPL34, H2AJ, H4C16, WBP11, DCUN1D2, SLC9D1, GUCY2C, RHBDD3, RAD21, RAD21-AS1, MIR3610, CEP350, TNNT2, LAD1, EMID1, TNNI1, FAM163A,
CCN3, LOC100507424, RHNO1, TOR1AIP2, TOR1AIP1, FOXM1, PLBD1, CAMK2D, DSCC1, EIF3H, MGST1, TNFRSF11B, INSL4, CFI, PLA2G12A, CASP6, RERGL, RPL34-DT, MCUB, TAF2, ETV1, MIR1537, SLC30A8, NPHS2, LOC283440,
RGSL1, TDRD5, LEF1, LINC00272, GLUL, TEDDM1, MCF2L-AS1, TRAM1L1, RLN1, ART4, C12orf60, SMCO3, CRACR2A, RERG, ZP4, LOC100130331, NRIP2, ITFG2, FKBP4, MED30, LOC727924, PRMT8, STRAP, UHRF2, IL33,
CLYBL, SLC15A1, STK24, CLECL1, CLEC2A, CLEC2B, CLEC12B, CLEC12A, KLRF2, KLRF1, CD69, CLEC1B, CLEC2D, KLRB1, LOC374443, TSPAN9, EGF, TRPS1, SACK1A-AS1, SAMD12-AS1, NR2F2, MIR1469, FAM66C, GAR1, RRH,
LRIT3, FLJ23867, LHX4-AS1, QSOX1, LHX4, ATP11AUN, ERO1B, GPR137B, NID1, PROZ, COL25A1, OXCT2, PCID2, F10, F7, ZNF648, PHGDH, GPR183, GPR18, RNASEL, LINC00536, LOC284648, RGS16, RGS8, CACNA1C-IT3,
HS6ST3, ZHX2, PPIE, DERL1, ERP27, ARHGDIB, PDE6H, MGP, PTPRO, SPATA8, TUBD1, GOLGA8CP, PKP1, KLRA1P, MIR3974, MAGOHB, LGALS8-AS1, EPS8, TULP3, ADPRHL1, TCTN2, METTL14, TPD52L3, CLEC1A, CLEC9A,
CLEC7A, LMO3, SACK1A, MIR4663, MCTP2, TBC1D31, C8orf76, OLR1, HERC2P3, UGGT2, MIR3121, FOXD4, GABARAPL1, LINC00937, RANBP6, MIR4665, DMRT2, BMP8B, LYNX1, LYST, HAS2-AS1, HAS2, PLGRKT, LY6D, DOCK8-AS1,
DOCK9, MIR4306, ZNG1A, KCNV2, FKSG29, UBAC2-AS1, MIR623, TMEM52B, HEATR1, MLANA, UBAC2, ERMP1, KLRC4, BRD10, CACNA1C-AS1, PUM3, NUBPL, DHX9, MIR101-2, RCL1, PTK2, AK3, KIAA1614, CACNA1C-AS4, LINC00940,
MIR3649, COLEC10, CEP170P1, LSMEM1, IFRD1, DCP1B, FARP1, CDC37L1, PLPP6, SPATA6L, MTR, WNT5B, KLRD1, STX6, MIR595, LINC01699, MR1, RPUSD2, DMRT3, IER5, SLC1A1, ACTN2, CD274, NPL, RASA3,
MTBP, NDST3, SHCBP1L, TAS2R30, LINC00942, EDARADD, ATAD2, SAMD12, EXT1, FBXL14, LGALS8, SNHG8, SNORA24, LINC00689, DERA, LRTM2, GLDC, ZHX1, CACNA1E, ZHX1-C8orf76, PDCD1LG2, NTAQ1, ANGPTL1, KLRC1, MIR5707,
STX11, DMRT1, RCSD1

Low copy number (2334):
FGF1, CEL, C5AR2, C5AR1, NAALADL2-AS3, DHX34, ZFYVE26, FLJ12825, ARPP21, PCDH9-AS2, KRT24, VCX2, MIR651, PCDH9-AS3, FSTL5, ADAMTS3, DGKH, NAALADL2, CEP128, TBC1D3B, SIPA1L1, TAF4B, RAD51B, DIO2-AS1, NEB,
RBM6, ATXN2, OR7E156P, LINC00958, DOCK1, PTPRM, MBD5, FPR3, SLIT3, CELA3A, AKAP14, SP3, LINC00305, AUTS2, MAPK10, PCDH9, KCTD1, TRPC6, ANKRD40, CLSTN2, ANKS1B, PRR23B, MRAS, ESYT3, FOXL2NB,
FOXL2, PRR23A, PISRT1, BPESC1, TFB2M, LUC7L3, GALNT18, WFIKKN2, TOB1-AS1, TOB1, VRK2, MRPS22, PRR23C, COPB2, PIK3CB, CEP70, NME9, ARMC8, MRPL27, DLX3, TMEM92, PDK2, DLX4, SAMD14, ACSF2,
RSAD1, CHAD, EME1, LRRC59, SGCA, H1-9P, PPP1R9B, COL1A1, CACNA1G-AS1, EPN3, MYCBPAP, SPATA20, TMEM163, HOXB7, FAM117A, SLC35B1, TAC4, FLJ45513, KAT7, RBP1, RBP2, HOXB-AS3, HOXB6, PRKCI, HOXB1,
MIR10A, HOXB2, HOXB3, HOXB4, HOXB5, HOXB8, FAIM, XYLT2, ABCC3, GPR160, NMNAT3, CLDN11, RNF7, GRK7, RASA2, TRIM42, LOC284294, PHC3, CBX1, MIR1203, SNX11, NFE2L1, FAM86HP, UTP18, NXPH3,
HOXB13, PRAC2, PRAC1, MIR3185, PHB1, MIR196A1, HOXB9, ATP1B3, LOC284080, PRKCE, PXYLP1, LOC729737, XRN1, ATR, SKIL, LOC439994, FGF19, LTO1, CCND1, MIR569, SLC2A2, EIF5A2, NME2, NME1-NME2, NME1,
SPAG9, MIR152, COPZ2, CDK5RAP3, DIPK2A, GPR152, CDK2AP2, TMEM134, RPS6KB2, PTPRCAP, CORO1B, CABP4, CABP2, CARNS1, NGFR, PHOSPHO1, FLJ40194, DOC2GP, NUDT8, NDUFV1, SSR3, TIPARP-AS1, TIPARP, CCNL1, PA2G4P4,
LINC00881, CALCOCO2, ACY3, GIP, GSTP1, TBX10, ATP5MC1, SNF8, UBE2Z, ALDH3B2, ITGA3, SNORD92, SNORD53, CACNA1G, WDR43, PTX3, RAP2B, FAM153A, SPSB4, SLC7A14, SLC9A9-AS1, HMGCS1, CCL28, PAQR9, LOC100507389,
TMEM267, NIM1K, TRPC1, SLC25A36, LOC100289361, RIMOC1, CHST2, GK5, FBXO4, C5orf34, MYEOV, GHR, PNPO, PRR15L, RPL22L1, FGF4, SP2, GHSR, TTLL6, MBTD1, AIP, PITPNM1, KCNAB1-AS2, SLC66A1LP, LINC00880,
LEKR1, IGF2BP1, GNGT2, ABI3, CLIP4, PCARE, TRMT61B, SPDYA, SIGLEC14, SLC33A1, PTPRG, CNPY2, MIP, IL23A, PAN2, APOF, STAT2, SPRYD4, GLS2, TBKBP1, KPNB1, SPOP, KCNK15, TBX21, CCN5,
TGIF2LX, MIR3646, TTPAL, LINC02877, DHX36, ARHGEF26, ARHGEF26-AS1, OXCT1, LINC01260, PKIG, SERINC3, GPR149, PLS1, MRPL45P2, LOC100505716, HERC2, TMEM212, FGF3, ARL14, B3GALNT1, C3orf80, SCARNA7, MIR15B, TRIM59, MIR16-2,
SMC4, NPEPPS, IFT80, ZNF385D, MIR3919, IL12A, SP6, SCRN2, LRRC46, ECT2, MRPL10, LOC100507537, NCEH1, SIAH2, ERICH6, TNFSF10, WWTR1-AS1, TSC22D2, SERP1, EIF2A, TM4SF18, TM4SF1, TM4SF4, MRGPRF, HLTF
